# endoplasmic reticulum-plasma membrane contact site

Organism: Canis lupus familiaris
Source: Gene Ontology annotations
Aspect: cellular component
Evidence codes: IBA biological aspect of ancestor; IEA electronic annotation

A contact site between the endoplasmic reticulum membrane and the plasma membrane, structured by bridging complexes.

Genes annotated directly (3):
- GRAMD1A (GRAM domain containing 1A): is active in, IBA | located in, IEA
- GRAMD1C (GRAM domain containing 1C): is active in, IBA | located in, IEA
- OSBPL3 (oxysterol binding protein like 3): is active in, IEA

Genes annotated directly: located in, IEA (6):
- ESYT3 (extended synaptotagmin 3)
- C1orf43
- STIMATE
- OSBPL5 (oxysterol binding protein like 5)
- C2CD2L (C2CD2 like)
- GRAMD1B (GRAM domain containing 1B)

Identifier: GO:0140268
Synonyms: endoplasmic reticulum-plasma membrane contact junction; EPCS; ER-plasma membrane contact site; ER-PM contact site
Parent terms: is a organelle membrane contact site
